arachidonate 11,12-epoxygenase activity
Canis lupus familiaris, Gene Ontology annotations

Catalysis of an NADPH- and oxygen-dependent reaction that converts arachidonic acid to cis-11,12-epoxyeicosatrienoic acid.

Identifier: GO:0008405
Synonyms: arachidonic acid 11,12-epoxygenase activity
Parent terms: is a arachidonate epoxygenase activity
Aspect: molecular function
Evidence codes: IEA electronic annotation

Genes annotated directly (2):
- CYP1A1 (cytochrome P450 family 1 subfamily A member 1): enables, IEA
- CYP2J2 (cytochrome P450 family 2 subfamily J member 2): enables, IEA
